Organism: Homo sapiens
Source: GeneSigDB
Tissue: Colon
Study organism: Human
Platform: Custom cDNA Array
Source paper: PMID 18281531, Table21

Genes (13):
FBXW4, WIF1, CTNNB1, CSNK1D, FRAT2, CXXC4, TLE2, TLE3, CTNNBIP1, KREMEN2, GSK3B, PPP2R1B, DVL2

Signature: Colon_Ortega08_26genes
Table 2. Gene expression screening by Wnt arrays: significant differences between CRCs with or without MSI; The results indicated that 10 genes showed an overexpression higher than threefold in the MSI-H tumor group compared with MSS/MSI-L cancers high (MSI-H) or low microsatellite instability (MSS/MSI-L)
